prenyl diphosphate synthase activity
Escherichia coli K-12, Gene Ontology annotations

Catalysis of chain elongation of prenyl diphosphate substrates via one or more condensation reactions with isopentenyl diphosphate to generate linear polymers with defined chain lengths.

Identifier: GO:0120531
Synonyms: IPPS activity; isoprenyl pyrophosphate synthase activity
Parent terms: is a prenyltransferase activity
Child terms with annotated genes: dimethylallyltranstransferase activity (1); (2E,6E)-farnesyl diphosphate synthase activity (1); ditrans,polycis-polyprenyl diphosphate synthase [(2E,6E)-farnesyl diphosphate specific] activity (1); all-trans-octaprenyl-diphosphate synthase activity (1)
Aspect: molecular function
Evidence codes: IEA electronic annotation

Genes annotated directly (1):
- ispA (geranyl diphosphate/farnesyl diphosphate synthase): enables, IEA

Further genes annotated to more specific terms (2):
- ispU (ditrans,polycis-undecaprenyl-diphosphate synthase)
- ispB (all-trans-octaprenyl-diphosphate synthase)
